DAXX (death domain associated protein) (part 3 of 3)
Homo sapiens, GTRD 20.06

Method: at least one ChIP-seq meta-cluster of the factor in the promoter, -1000 to +100 bp from the transcription start site

Bound genes, continued:
GPRC5D-AS1, MAP3K7CL, CZIB-DT, SNORD70, ZNF625, WSB2, RUBCN, AL691403.2, MIR5197, RND3, ENSG00000280893, NBN, MIR4422HG, CEACAM16-AS1, SH2B3, ENSG00000251301, ENSG00000274430, KIAA0319L, DIP2C, LRP2BP, TUBAP10, SORD, CHST11, GCN1, Z99943.1,
AL353801.3, CUL9, RPL23, AC005537.1, COL28A1, SFT2D3, STX18, HSD17B6, CCDC121, C7orf25, HEXB, LPCAT1, ZNF451, SRCAP-AS1, CLK4, TNRC6A, ENSG00000277653, COL6A4P1, RBM7, C6orf89, LOC124903031, ENSG00000283549, AL158152.2, HSD17B12, AC004241.4,
EEF1A1P23, TIAL1, DENND4B, RPS6KA5, LINC01910, PICALM, OSMR, THAP9, ZNF233, PCBP1-AS1, SELPLG, SWAP70, PPIL6, NCAPD3, HMGB1P50, MIR4754, FOXN3, ZBTB1, GATAD2B, HOOK2, ENSG00000261431, PLOD3, THUMPD3, ENSG00000213148, LAMA1,
ENSG00000246334, ENSG00000258529, CD70, RNU6-800P, TRAPPC1, ASPSCR1, OBSL1, CAPN1, ANP32E, LOC389602, SAMD11, ENSG00000279925, SEC23A-AS1, AL353740.1, CYB5A, CIDECP1, TMEM107, ODR4, GABBR2, PNRC1, SUCLG2-DT, TMEM86A, AC087190.2, ENSG00000185168, HILPDA-AS1,
CABLES1, RUFY3, PRPF4, ENSG00000250362, TKT, UROS, PPP1R12C, AL022315.1, PIR, AC051649.1, DDC-AS1, C2CD4D, PROSER3, TXLNB, GPR39, RPL3, DRC10, ETHE1, DNMT1, COX8A, KCTD6, OSGIN2, ABL2, ENSG00000274760, RNU6-951P,
ANAPC15, AHCYL1, PCMT1, MGAT5B, FOSL2, ANXA2R, LINC02846, TNS3, ALAS1, BDH1, SMIM12, ANKRD22, ENSG00000228175, CBL, LOXL2, MYL11, SDCCAG8, LRRC38, SNX8, PLEC, ZMIZ1-AS1, TAPBP, PTDSS2, ENSG00000272524, NAE1,
GMPPA, TJP3, PFKM, ENSG00000267396, JMY, CASP9, AC106028.2, SUCLG1, FCHO1, PCCA, ENSG00000259586, KAT6A, PUM1, TMED10, MIR1284, ENSG00000233937, KLHL3, NOP10, LINC01909, ENSG00000227671, RNU6-653P, LRRC20, KCTD15, DRP2, LRRC61,
ZNF28, PLEKHA6, WASHC5, MAD2L1, XIAP, CORO2A, CAPN8, PRKCD, CEP57L1, C11orf68, FOXN2, TESMIN, FBXO28, PSMD13, VAMP7, GOT1-DT, PGLS-DT, NOXA1, C6orf141, MIR759, MEGF6, TEF, SPA17, NME1, RAD52,
ENSG00000249249, CDH3, CHIT1, SLX9, MGAT5, LCA5L, DHX36, LINC03146, ST6GALNAC4, DBP, POM121, H1-10, AC027644.3, OSBPL5, ZNF276-AS1, ENSG00000279789, LNCOC1, NAB1, BRWD1, NPAS1, SEMA3A, AMPD2, AP000894.4, AL352984.1, AL590714.1,
ENSG00000188002, UTP4, LRRC23, UBE2F, AC090181.2, NOA1, LINC02532, NMT1, ATG2A, TTC33, ADGRF5, AL121761.1, ENSG00000272459, NOL7, IL6-AS1, SH3TC1, DNAAF10, LOC101927253, TMEM127, ECE2, PUS10, ATP5ME, TXN, ENSG00000268870, ENSG00000279591,
ZNF18, SHARPIN, CD2BP2, ABCD3, ENTPD5, TWF1, ENSG00000249898, ENSG00000261459, BSDC1, ENSG00000203804, ARRDC1-AS1, ARFGEF2, MED9, AGPS-DT, AC008280.3, ENSG00000186301, MIR6508, RPF1, STARD6, RAD51B, ENSG00000279362, AL033384.1, APOOL, SAXO5, SAT1-DT,
MAFG, ENSG00000263293, ENSG00000230385, VCAM1, HMBS, ENSG00000250644, SYT7, AC099541.1, CLDN12, CTDNEP1, ALDH7A1, PSMC6, TTLL11-IT1, SNORA50C, SCMH1, ZDHHC18, SIK2, ENSG00000272282, C2CD2, PAPLN, QARS1, TIPRL, ENSG00000267047, DYNLL1, LOC124902439,
MZT1, SLC26A11, ENSG00000253320, GNB1L, KCNC3, RAB3D, KCTD10, AC007996.1, AC004839.2, ENSG00000227540, CCNT2, HEBP1, CCDC92, EBPL, USP47, COLEC11, MT1F, CPSF2, MORC2, NGRN, ARIH1, FLNB, CNOT11, ERC1, MANSC4,
ZNF219, LRRC8E, FXR1, NRDE2, AC099681.2, ACIN1, KCNK1, MIR4714, CNN3, PLGRKT, DENND6A-DT, FOXD1, UCK2, KLHL5, IFRD1, SF1, TAOK3, ENSG00000272277, AC078929.1, TNIK, RNF220, VN2R10P, PITPNM1, ENSG00000244480, SLC25A10,
PTPRF, MIR3622B, CCDC159, ENSG00000261071, CDIPTOSP, CUL4B, ZPLD1, NEMP2-DT, SEC62, RNU6-1291P, S100A10, ZNF19, BABAM2, KIAA2012, LOC124900240, ENSG00000273812, ENSG00000257896, NDUFA2, ENSG00000244879, TMEM170B, ZNF503-AS1, AC137590.2, CFAP61, RFX2, ENSG00000243243,
RNF145, SLC17A8, LINC01235, NLRP10, ACSL6, ANKRD11-AS2, FRG1CP, AL353651.1, FKBPL, STK38L, AL354892.1, MIR1249, AC020551.1, ENSG00000248966, RAB1A, AC016405.2, PROCR, RMDN1, HSP90AB1, LOC124904048, MYO1B-AS1, ZNF8, FLOT1, SDCBP2, SCAF1,
Z82244.2, ENSG00000272562, CHST15, TLE5, ENSG00000273331, WDR62, FHIP1A-DT, PCK2, STX6, NCK2, BPTF, ZNF76, ZNF529-AS1, PLEKHA2, UCN2, LAD1, RAD23A, UST, ENSG00000270612, ICAM1, LOC105373418, EML1, HUS1, PYGL, FKBP1A,
TMEM37, ENSG00000256292, BLVRA, THEM6, ITPKC, TMT1B, DNMT3B, LINC02669, ZNF446, ENSG00000234811, SKA1, STK4-DT, AC013565.3, CEP104, ST20, ENSG00000278953, AP005329.3, AL161640.1, AMOTL2, SYTL2, CCT8, PLSCR5, FADS3, ENSG00000217041, LIMS1,
CDK6, GALNT2, ACVR1, DLG3, ENSG00000226330, ZBTB45, F2RL1, SNRPF-DT, UPP1, BTBD19, ENSG00000283451, ZNF319, NUMA1, ECH1, PCGF3, SCAT2, RUSC1, CCDC174, OTUD6B, ENSG00000272896, ZNF252P-AS1, ZMYND8, SLIT2, ENSG00000260650, ENSG00000283563,
PHKB, TTC12, LINC00589, DDX60L, S100A13, ARHGAP11B-DT, CNNM4, ENSG00000271855, TXLNA, STN1, ENSG00000280022, ENSG00000241690, SH3TC2, DHX30, TTC23L-AS1, KAT14, TRIM41, PRKAR2A-AS1, ZZEF1, NDUFB7, MAGIX, MVK, CLIC1, NSUN5, AEBP1,
ENSG00000230918, PROSER1, DYSF, SLC25A20, TMCC2, PDLIM2, DDHD2, DHRS4-AS1, RBM11P1, PTPRK, PPP2R2A, SDHB, NPC1, GATA6, ZNF326, KAT6B, MID1, ZNF165, YOD1, ENSG00000258711, ENSG00000255400, MYLK, SLX4IP, CTNNA1, C10orf143,
CCDC6, EXT1, LONRF3, BAG4, CDCA7L, SP110, MRPL17, NDUFA6-DT, PIK3C3, SAT1, MFF, GNB5, PLK2, TM4SF4, ASAH1, ENSG00000276678, RNF185, RPS18, ATP6V0A4, ENSG00000248651, TXNDC11, PLEKHO1, ENSG00000242770, KLC2, RN7SK,
CCDC146, TTLL3, SDC3, EMP1, MET, SNAP29, AL139246.4, UBXN11, AC022364.1, ENSG00000267827, ENSG00000215158, TCP11, AC025287.2, NOLC1, DRAM1, LOC124903418, EMC2, DNAH11, AC124045.1, DOCK5, CAPZB, AC017048.3, AC092747.1, RNU6-7, PARP10,
HSPE1, ENSG00000213888, RNU7-2P, RPL37AP9, MBNL1-AS1, SENP1, MRPL46, FBXL6, INTS2, ENSG00000273155, ATXN7L3-AS1, AC243585.2, AC011731.1, RNF224, LINC01179, GM2A, ATXN1, NUP88, ARL6IP1, KLF7, UXS1, SLC25A19, RSL24D1, LCMT2, ENSG00000259288,
SMARCAD1-DT, MT2A, ENSG00000264772, TPM1, PRKG2-AS1, ENSG00000232734, COX17, SRP72, AL358781.1, ARF4, SH2D4A, RFC5, L3HYPDH, HOMEZ, KPNA4, ERRFI1, FERMT1, LOC284788, PCOLCE-AS1, TDRD3, ERAP1, LINC02722, AC120024.1, RPS5P5, CTSA,
AF121898.1, EML3, MIR5700, NAPEPLD, SMYD2, AC010319.3, EIF2AK3, EFHC1, CNPY2, LINC01547, ENSG00000258082, RASGEF1C, SMIM20, OR2L13, INTS6, SPAST, ENSG00000279040, METTL21A, PNO1, XRCC4, ENSG00000271631, ENSG00000242911, G0S2, LINC02987, FASTK,
TRAPPC14, AP002761.4, RELA, AL358613.2, SDHAF1, AL353803.4, OXR1, RPS6KA1, ZFAT, EMSY-DT, AC004160.1, ANKRD39, LYSMD4, ETFB, PRRT2, RGS10, LOC101928008, RNU6-927P, RPS4X, SPDEF, RNU6-268P, AL359710.1, ZNF689, DNAJA2-DT, SH3TC2-DT,
RCC1, TAF6L, BCAR3, MRC2, RBM43, AC133550.3, PCNX3, AC013652.2, ENSG00000259712, CYP51A1-AS1, TMEM43, SNORD25, FARP2, AC080129.1, LOC124906140, KIAA1671, ENSG00000236333, AC003988.1, DRG1, YPEL5, AZIN1, MIR3142HG, MYL5, SETD4, CTSF,
KIFAP3, ENSG00000248846, AP001437.1, PNPLA2, DKKL1, AURKA, ENSG00000274293, AKR7A2, BICRAL, ENSG00000224671, ENO2, NPLOC4, RRP12, MANBAL, AP003119.3, MPHOSPH10, TEX2, TRIM9, LINC01411, CD274, AC027031.2, NACA, YTHDF1, BPNT2, PIKFYVE,
HELZ, ZNF83, ENSG00000279431, AGPS, NCOA7, SNORD48, ATG5, TNRC6B, ZNF576, PALM2, LRRC49, LINC01270, MOB3A, LRMDA, PPP2R5B, LNPEP, UBE2Q2P1, TPGS1, ZNF644, ALG3, TBP, AL021878.2, AC121338.1, HRH1, ENSG00000283156,
ZFPL1, ENSG00000231304, HEATR5A-DT, EIF2A, KRTAP4-6, PIWIL4, BAZ2B, ENSG00000255508, GOT1, PDCL3, MED26, YARS2, ARFRP1, AC010504.1, SLC2A6, ADAMTSL5, TRIP6, DOP1B, USP38, ASB7, VPS13D, VXN, RALGDS, MAT2B, ENSG00000232874,
USF2, RGS9, SPIRE1, RNVU1-27, AC018653.3, ALG2, PPT1, GPAT4, UGT8, TBC1D8-AS1, IL1RAP, TTC3, ZNF799, ABHD4, ENSG00000267519, ARHGEF1, SZT2, DTNA-AS1, ENSG00000215110, CLDN4, SAMD12, CACNA1A, AC022201.2, LOC100996437, ALKBH1,
NHP2, PDIA5, RNF113A, MED12L, CCDC91, CDC14A, ENSG00000236936, SLC9A1, AC009269.5, CD47, REPIN1, VLDLR-AS1, PRMT2, MIR301B, EIF4A1, ENSG00000242759, AC068675.1, SLC11A2, DACT3-AS1, ENSG00000227959, PSMD9, ABI2, MIR3189, ACSF2, CRPPA-AS1,
CHAC2, NDUFAF5, SLC50A1, AL807740.1, MIR23A, MIR6745, ENSG00000253125, TSN, ENSG00000248503, TRIM38, APAF1, DZIP1L, TOP6BL, INTS6-AS1, GPER1, GJB3, NBPF19, SEMA5B, ENDOG, RBM20, UQCC1, CENPH, CCPG1, SPINT2, CENPC,
FASTKD2, HPS4, ENSG00000258998, TCN2, AC017083.1, ARHGEF37, CIDEC, ANKRD23, SUPT5H, EIF3E, AC126178.1, SESTD1, CACUL1, DDR1, ENSG00000234193, OTULIN, LINC02831, GSDME, MGST3, ARF3, MUL1, ENSG00000281641, RNASEH1-DT, PKM, ENSG00000240875,
GPR137B, HNRNPD, HINT3, IL7R, EHBP1L1, AC108136.1, ELP3, CEP89, ENSG00000226396, NUAK2, PIERCE1, MTOR, TOE1, NWD1, AL365436.2, TMC7, ENSG00000279650, CXCL8, ENSG00000255663, FTLP10, AMPD3, LINC01144, TBC1D22A, LZTFL1, ENSG00000273084,
ARMC5, STAG3L3, ENSG00000231034, UMPS, RBM3, NT5C2, RPS5, NTAN1P3, ENSG00000277752, SETDB1, DLC1, HINT2, STYK1, DSEL-AS1, SNORD114-5, LINC02897, DEAF1, AC013356.3, HECTD4, R3HCC1L, LOC100421622, VOPP1, ARHGAP21, MFF-DT, AC005225.2,
YWHAZ, RAB17-DT, EML6, URI1, PRKG1-AS1, AP004609.1, ZNF706, FCRLA, JAGN1, MROH6, EEF1A2, RPA3, KTN1, SFXN5, NR1H3, POLDIP3, RPL34P18, ERLN, CRNKL1, SLC6A6, ZNF24, SPRED2, PLEKHG5, POLA1, MRPS26,
ABCA2, NT5E, SH2D5, RNU5D-1, TXNL1, BCKDK, GRK6, MYEOV, AC011586.1, SYTL5, S100A3, NCF2, PTRH2, ADGRF1, ENSG00000174840, CHRM4, RNU6-1, LZIC, GPR87, RNF139, PTMS, POLG2, ST20-MTHFS, GRINA, CDKN2AIP,
CACNA1G-AS1, SLC16A9, RN7SL672P, ARL4A, ENSG00000241907, SLC27A1, LPCAT4, NUP62CL, FAM20C, SEC31A, PGAP4, CEBPD, ABHD17B, LINC00857, RNA5SP21, RLF, ENSG00000279322, COA6, RAD23B, GALNT10, OXA1L-DT, AC074327.1, ENSG00000272894, ENSG00000229862, TRPM4,
TSPAN19, AL137796.1, AC093424.1, MILR1, RALGPS1, PRAC1, PARD6B, LINC01013, ZRANB2, CEP83-DT, ENSG00000266969, ENSG00000230731, GPNMB, RMDN3, LOC100505942, RPS4XP16, ENSG00000255207, LOC100289091, DST, NDUFS7, CLIC4, CEP164, PPP1R9A, AC004869.2, SLC30A9,
LINC00561, MIR219A1, RP2, NEDD4, CCN2, MRPS28, ZNRF3-AS1, NDUFS2, KLF3, CNTROB, YES1, ALKBH3-AS1, AC243547.2, AL357314.1, RNU6-693P, ATG2B, DYNLT4, ECE1, C11orf86, REXO4, PDK3, KIAA1217, RAPGEF3, MEAF6, ENSG00000276418,
AP000640.1, SDR39U1, ABCC11, ESYT3, ENSG00000205424, ITPKA, HSD17B14, HOOK1, AL355076.2, CTDSPL2, KLF11, EVL, DHCR7-DT, PEX2, FAM86B1, ROBO4, SBNO2, ENSG00000258728, PPP1R18, JMJD1C, AL034349.1, TMEM254, MED8, ENSG00000223734, WDR37,
NUDT3, MDN1, LSM10, CCNL1, LOC124903422, SCIRT, BCL7B, TRIO, STAC, NPTX1, LOC124906346, ENSG00000229167, LIMA1, RPL5P24, AVL9, AC093904.1, IL1B, MTHFR, TSPAN8, ENSG00000276609, ENSG00000251445, SCARNA17, DCUN1D4, DFFA, VEZT,
MAFK, ENSG00000272384, GRHL2, KCP, LOC124900410, ARHGEF6, S100A1, AC005355.1, ENSG00000279584, RPH3AL, LINC02288, IMMT, ACSL3, CREBRF, DPY19L1, SNORD26, ANXA5, EIF4G3, TMEM181, MIA2, KDM6B, PERP, COL4A6, TPR, CDK5RAP2,
ENSG00000277830, LINC01962, MLST8, AC124067.4, RBMS3-AS2, PDXP-DT, IGFBP3, ZNF106, MARCHF3, EHD2, SRMS, ATG4D, TIMM22, SEL1L2, AC145124.1, SMIM15, TTL, TMEM14B, AL136309.4, SLC38A6, DNAH5, LIF-AS2, LINC02985, ENSG00000237352, OAS1,
RETREG3, HECW2-AS1, NTRK1, UPF3B, NDUFA6, TMC6, GATA4, ANAPC13, CDK5RAP1, FAM107B, CSTB, NIPSNAP2, ENSG00000262097, APOL3, IARS2, COXFA4, PPP1R13L, MCOLN2, SLC52A3, PDCD6, AQP3, ENSG00000270316, ENSG00000233858, SYNJ2, NISCH,
MTHFD2L, ATP2A3, ENSG00000255121, RNA5SP429, HSPD1, ENSG00000237753, LOC105371508, HCG25, TEAD3, OTUD7B, RBAK, CASP4LP, THSD7A, SEC24C, AC011990.1, SYCE3, WDR89, RAET1G, GATB, F11R, SYPL1, AL133410.1, LARS2, JARID2-AS1, AKNAD1,
CTH, PLEKHG4B, AOPEP, SLC22A11, HSD11B1-AS1, C10orf95-AS1, ZNF436-AS1, LTBP3, FRMD3, MUC12-AS1, SLAIN2, SLC25A42, CNBD2, MUTYH, PIGBOS1, AC005908.2, ENSG00000214772, ECI1, SHF, PLEKHA7, ANKRD28, GRIN2C, ADRA1B, SHTN1, AC009495.2,
FAM86EP, TOLLIP, DSN1, FRAS1, SIRPG-AS1, CPD, IRF2BP2, ANXA10, DYNC1I2, CRY2, CRISPLD1, RUFY1, CELSR1, INHA, ENSG00000224080, ECD, SPOCD1, SPCS3, EXOSC3, FKBP5, LINC02547, SIDT2, MPP1, ORC3, LINC01227,
LOC124904546, VNN2, ENSG00000280161, PDE2A, SREBF2, LINC01117, CCNH, FKBP14, LMBRD1, RPL13AP27, ARPP19, TGM2, ZBTB7B, LINC02522, COMTD1, AL139383.1, KCNC4-DT, ERO1B, MRPS24, NRP1, P2RX4, EAF2, GGH, RHOA, LMO4,
NGLY1, LRP5, MIF4GD-DT, ACBD3, RNU6ATAC32P, MIEF1, ZNF827, SCARB1, EML2-AS1, NSMCE2, SLC6A4, SMPD2, CD276, SQSTM1, ZNF432, ARHGEF38, GTSE1, NOX5, KLC4, CD79A, QTGAL, COG2, TRIM11, FHL3, WDR1,
ENSG00000237126, COX7A2, AC134682.1, AKAP1, MYL12B, HOXA5, DUSP3, TECPR1, MTG2, KRTAP13-5P, SH3PXD2A-AS1, ZNF629, TAF13, DNAJB1, AC069213.1, AL162591.2, PCAT19, ZNF488, ZNF175, AGAP1, MED20, AC023669.2, ENSG00000234076, PRKG1, PEX14,
MME, C11orf24, LOC124904542, CDIP1, CDKN1A, PGS1, SKIL, PPIP5K2, BLOC1S5, ENSG00000249846, USP3, NOVA1-DT, ACTR3C, STAU2, GBA1, ENSG00000215154, SDAD1P1, ZDHHC20, ENSG00000280232, TG, ENSG00000260156, MTLN, SAXO2, ACBD5, RNF24,
PHKG2, AC098614.1, RBM41, AGRN, SRD5A3, GPANK1, LINC01392, POLD4, CMTM7, ENSG00000251161, TBL2, UGT2B7, SPTBN5, LCLAT1, ENSG00000227248, LOC124903074, TFDP2, FOXA1, TFPI2, ENSG00000230992, VEPH1, DRAP1, ENSG00000272273, KCTD3, PMS2,
PTGFR, MRPS16, SCUBE1-AS1, AC008440.3, ZDHHC5, C18orf54, AC105177.1, NUP50, NAPG, LINC01010, TCOF1, P2RX6, AC027449.1, PAM, C3AR1, AP3S2, PLK3, AC117386.2, INTS1, UBE2E3, AVPI1, ANP32AP1, NAB2, ZNF875, TPTE2-AS1,
RAB22A, PIGT, ALYREF, DNAJC27-AS1, RNA5SP223, MRPL20, DOCK6, REX1BD, MED12, FAAP24, ENSG00000232115, SMARCD1, GRIK1-AS3, CFAP68, ALG14, ENKD1, AGAP11, VSIG1, SNRNP25, BIRC6, SCNN1A, AC012150.2, TFRC, UBA52, UNC13D,
SLC43A3, SUSD1, PDLIM1, ZFHX4-AS1, ENSG00000273184, ENSG00000247324, GAD1, AL022313.2, BORA, NR2F1, SIX4, AC067817.1, KCTD9, ZNF503, PUS1, LOC100128362, POM121C, LGALSL, RTL8C, UNC93B1, ADTRP, RSBN1L, LYPLAL1, ASCC1, EYS,
LRRC36, ENSG00000279962, OGG1, TNXB, MIR1245B, LL0XNC01-250H12.3, ERCC1, AC139149.1, AL365295.1, SBNO1, ACACA, UBA1, ENSG00000229539, PNPLA7, AKAP1-DT, RCN1, PRIM1, SLC52A2, ETV4, SPRY4, TELO2, ANKRD10, DNAJC27, LLGL2, TMEM165,
GLDC, AC018521.3, ENSG00000225969, EXD3, SH2B1, ATP5F1B, ATP10A, IL7, CHD1L, IL13RA1, SCLY, AC073283.2, SETD2, LAMA4, ENSG00000236751, MAP2K3, AC067817.2, SNHG32, PTAR1, TOP3A, CDC45, ZSWIM8, FCSK, LINC01108, FAM13A,
ENSG00000256566, RNA5SP240, ENSG00000248840, CYB5R4, AL589642.2, ZNF484, ARMC7, BMP1, LOC101929106, VAMP3, C8orf74, ATIC, ZNF782, ENSG00000233396, NR4A1, EPHB3, NUDT16L2P, AL133551.1, OXNAD1, CST3, RPL7P7, MIDEAS, C9, SAC3D1, ROBO2,
SLC2A1, TVP23C-CDRT4, AC108472.1, AC106037.3, APBA2, SOD3, ENSG00000259242, ENSG00000278009, SUOX, RNU6-112P, FAR2, HOXA11, SLC18B1, PLAUR, YIF1B, USP38-DT, LOX, SNHG33, NT5DC1, DTL, GSTO1, ENOSF1, CHKB-DT, LIG1, TRBJ2-2,
TBKBP1, KLRK1, TOGARAM1, AZI2, ENSG00000243766, RYR3, BCL2L13, MIR3619, ENSG00000227946, MROH8, RNU6-1231P, TENT2, ZNF525, ZDHHC17, OSCAR, CTF1, ESPNL, SFN, ABHD2, LINC03143, SNORD104, MTG1, CREM, KGD4, NXPE3,
LRRN3, SLC25A22, TOR4A, BIVM, AP000936.1, PHTF1, OGT, AC022784.3, EVI2B, TMTC3, MBOAT7, RHOBTB2-AS1, MYL6, ENSG00000253552, COTL1, AL121890.5, ENSG00000250762, RXFP4, CRTAP, BCAR1, LINC02401, AC124276.1, NMRAL1, VIRMA, CYB561,
HR, CCDC85C, METTL25, CEPT1, STEAP4, PRELID1, PLD6, ATP6V0D2, C4orf33, SMCR8, PRPF40A, MIR4664, MIGA1, FAM8A1, ENSG00000248996, TOMM7, CPOX, SIAH1, ENSG00000244541, RFFL, RPL7P30, LIX1L-AS1, ELOA-AS1, PANK2, ENSG00000223475,
LHFPL2, ENSG00000232807, TSPAN3, RAPGEF1, DHRS3, LINC00957, LYPD3, LAMTOR2, SELENOI, ENSG00000272145, OR2A5, TTC6, ARSA, PLAU, AC096920.1, WRAP53, MAP1B, NUSAP1, ENSG00000225511, ZSCAN31, ENSG00000259687, PRUNE1, ENSG00000280303, WNT2B, ENSG00000262660,
POLR2B, CITED2, ZKSCAN2, MIR548Z, KLHL8, MLX, AL049794.2, NDUFB6, MIEF2, SCAF11, CLIP1, TMC1, ENSG00000257489, LOC101927344, ZNF225-AS1, ELMOD2, RNF214, AC017104.1, IFNAR1, WDR25, MIR4521, ARHGDIB, MTCO3P31, MAF1, LPAR1,
KDM4B, AL589990.1, RNU12, CBLL1, IKBKG, MDK, CFLAR-AS1, ALG5, SRP14-DT, ZNF808, TNK2, SH3D19, ENSG00000258653, EPC1, OPA1, PSME2P3, NRSN2, ZNF318, AC015726.1, ENSG00000228098, RBM26-AS1, ENSG00000244619, S100A5, ZNF22-AS1, PRNP,
ENSG00000267314, AP005137.2, ZBED6, TRMT61B, MIR4519, TFF2, SCG5, PIERCE2, ENSG00000268858, NAA50, ARF1, AC005753.1, AP5Z1, KRT19, TEX15, RPL22L1, PLEKHG4, ADD1, APTR, ENSG00000267598, ADPRHL1, EPN1, TOP2B, ENSG00000245904, ACTR10,
RDUR, LINC01619, CDHR4, CHMP1B2P, SH2D6, ITGB1-DT, LSS, AP000688.3, ZNF341-AS1, GEMIN6, PDXP, KLHL27, ATL1, ZNF263, THAP10, SIRT2, DENND1B, ENSG00000231170, MARK2, PAMR1, SMAGP, AL139288.1, ZNF672, COLGALT1, TUBA1C,
EGFLAM-AS5, RRN3, PDE11A, OAF, SLC29A1, NEMP1, EEF1B2, RHOQ, SRPX2, ZKSCAN2-DT, AKIRIN1, CDK18, ENSG00000261235, FAM149B1, PCGF2, SNHG28, ZNF320, ATRN, ENSG00000213297, PKD1L2, KIFC1, IQGAP2, TMEM120A, ENSG00000229399, METAP1D,
HCG20, LOC124900300, MLLT1, ENSG00000233143, UBE2C, PRMT1, NUP93, ENSG00000156273, LEMD1, PDCD10, ARHGAP17, ENSG00000228323, GOLGA2, PRRC2C, CLDN7, APOBEC3H, FERMT2, ENSG00000279430, MB, AC092435.1, ANKS6, TVP23C, MYO5B, AK5, NIN,
NDUFA11, MIRLET7A2, ZC3HAV1, RNU11, AC020891.1, LINC00385, DDB2, DSG1-AS1, MTERF3, DIAPH1, AL513321.2, SUDS3, APOBEC3D, OVGP1, AL451042.1, HYAL2, ANXA11, LRWD1, WDR11-DT, RPL27A, ACAD11, STAG3L4, ENSG00000249740, NIFK, ATP2C1,
ENSG00000223815, LOXL1-AS1, PDLIM7, ROBO3, TIGD2, ENSG00000258101, MOGS, RBP4, ENSG00000224043, ENSG00000278324, H2BC15, DNASE1L1, GOLT1A, MPP4, ZDHHC9, TFF1, CCDC190, SMNDC1, ENSG00000280187, ENSG00000249129, FUT8, AC026202.2, KMO, VNN3P, ENSG00000273270,
TPD52, USP48, ENSG00000267322, PIWIL2, LRP1, MIR549A, ARL4D, METRN, MIR3922, PIAS3, BHLHE40, TMCC3, NAMPT-AS1, MAPDA, APH1B, ENSG00000278451, BCAP29, ENSG00000271099, WDR83OS, ITFG2, UNC13B, TRBJ2-1, TRAF3IP2-AS1, SHOC2, NEURL3,
STK35, GCNT2, ST7L, ZNF892, CLSTN3, ENSG00000278050, TBC1D9, CHN2, PRDX6, ENSG00000251196, RNF19A, ENSG00000279641, ZBTB20, AC027237.4, AIM2, ALOX5AP, MLXIP, PTCH1, ENSG00000283515, UBFD1, KAZALD1, MAD2L1BP, MLKL, AC132872.1, ACTN4,
AC100872.2, ENSG00000259068, SYNGR4, MDH1B, EPB41L2, KIF21A, MGRN1, ZMYM2, RSRC2, SLC12A8, TTC12-DT, LIFR, PDLIM4, NHERF2, CHP1, BBS12, UBE2G1, SS18L2, MRPS30-DT, ENSG00000256950, RPL10P15, LOC105370047, BCL3, ART1, SQOR,
LSM7, THEM4, SYNGAP1, PSMD2, HEATR5A, MTFR2, TRIM44, NHLRC3, HS1BP3-IT1, ZNF839, LOC124905134, LPXN, KATNA1, GAPVD1, AL136298.1, TMEM201, RIC1, ACAD8, MAP3K11, PLA2G4E-AS1, ENSG00000223745, ETS1, LENG1, BIRC2, CGN,
RBM47, TEX14, YAE1, DCTPP1, SLC67A1, ENSG00000280277, AL136982.7, ZNF8-DT, ENSG00000280987, RNVU1-3, ENSG00000255270, ENSG00000279093, RNF103-CHMP3, PPP4R3A, SLC9A8, ZNF433-AS1, STAU2-AS1, PEX13, CCSAP, LNCTAM34A, CS, AL442128.2, CAST, GALE, CARD10,
SLC4A8, GRK1, SLC35G2, PCID2, ENSG00000226193, STEAP2, APOA5, C1orf35, TRIM63, SOS1, ADD3, SF3B1, MCF2L2, LINC02582, CCDC186, ECSIT, SYNE1, TLE4, HSD17B2, STAT2, SLC44A2, TRPC1, LOC100288637, LRRC56, MDC1,
PLIN2, RCAN3, SLMAP, AC018653.1, LINC00648, RNF212, AC005696.1, CDH24, ENSG00000180189, DENR, LINC02293, ENSG00000278572, ZNF250, GREB1L-AS1, MMAB, LINC02453, CTSL, LOC101929470, TESK1, HEG1, MTHFD1L, LINC02963, C3, AMMECR1L, CRTC3,
CYP1A1, TACC3, ARRDC2, ENSG00000260342, NDUFA3, AGMAT, MIR4289, CIZ1, SLC2A12, ZNF354A, CFDP1, AC104961.1, UNKL, SH3RF2, AC108488.2, ADHFE1, MIR587, GIRGL, RAB31, CIT, PACRG-AS1
